GO0005432 calcium:sodium antiporter activity
Rattus norvegicus, miEAA, miRWalk GO mature

microRNAs (1):
rno-miR-1-3p
